# regulation of vacuole organization

Organism: Candida albicans SC5314
Source: Gene Ontology annotations
Aspect: biological process
Evidence codes: IMP mutant phenotype

Any process that modulates the frequency, rate or extent of a process involved in the formation, arrangement of constituent parts, or disassembly of a vacuole.

Genes annotated directly (1):
- ZCF8 (Zcf8p): acts upstream of or within, IMP PMID:34781731

Further genes annotated to more specific terms (4):
YPT7, PTC6, ENV7, YPT72

Identifier: GO:0044088
Synonyms: regulation of vacuole organisation
Parent terms: is a regulation of organelle organization
Regulates: regulates vacuole organization
Child terms with annotated genes: regulation of vacuole fusion, non-autophagic (4); positive regulation of vacuole organization (2)
